Organism: Homo sapiens
Source: Gene Ontology annotations
Aspect: biological process
Evidence codes: IBA biological aspect of ancestor

Genes annotated directly (1):
- WARS2 (tryptophanyl tRNA synthetase 2, mitochondrial): involved in, IBA

GO term: mitochondrial tryptophanyl-tRNA aminoacylation
The process of coupling tryptophan to tryptophanyl-tRNA in a mitochondrion, catalyzed by tryptophanyl-tRNA synthetase. In tRNA aminoacylation, the amino acid is first activated by linkage to AMP and then transferred to either the 2'- or the 3'-hydroxyl group of the 3'-adenosine residue of the tRNA.
Identifier: GO:0070183
Parent terms: is a tryptophanyl-tRNA aminoacylation; is a tRNA aminoacylation for mitochondrial protein translation
